Organism: Candida parapsilosis CDC317
Source: Gene Ontology annotations
Aspect: biological process
Evidence codes: IEA electronic annotation

Genes annotated directly (2):
- OFD1 (oxidative DNA demethylase): acts upstream of or within, IEA
- RAD6 (E2 ubiquitin-conjugating protein): acts upstream of or within, IEA

GO term: negative regulation of SREBP signaling pathway
Any process that stops, prevents or reduces the frequency, rate or extent of the SREBP signaling pathway.
Identifier: GO:2000639
Synonyms: negative regulation of SREBP-mediated signaling pathway; negative regulation of SREBP-mediated signalling pathway
Parent terms: is a negative regulation of intracellular signal transduction; is a regulation of SREBP signaling pathway
Regulates: negatively regulates SREBP signaling pathway
